cornea plana
Homo sapiens, Alliance of Genome Resources disease annotations

A corneal disease that is characterized by a flat cornea where the radius of curvature is less than 43 D.

Identifier: DOID:0060287
Synonyms: flat cornea
Parent terms: is a corneal disease
Evidence codes: IAGP association of genotype and phenotype; IEA electronic annotation

Associated genes (1):
- KERA (keratocan): implicated via orthology, IEA based on Kera (Mmu) | implicated, IAGP
